GOMF_POTASSIUM_ION_LEAK_CHANNEL_ACTIVITY
Mus musculus, MSigDB 2026.2.Mm, GO molecular function

potassium ion leak channel activity

Exact source: GO:0022841

Members (12):
- Kcnk1 (potassium channel, subfamily K, member 1)
- Kcnk10 (potassium channel, subfamily K, member 10)
- Kcnk13 (potassium channel, subfamily K, member 13)
- Kcnk16 (potassium channel, subfamily K, member 16)
- Kcnk18 (potassium channel, subfamily K, member 18)
- Kcnk2 (potassium channel, subfamily K, member 2)
- Kcnk3 (potassium channel, subfamily K, member 3)
- Kcnk4 (potassium channel, subfamily K, member 4)
- Kcnk6 (potassium inwardly-rectifying channel, subfamily K, member 6)
- Kcnk7 (potassium channel, subfamily K, member 7)
- Kcnk9 (potassium channel, subfamily K, member 9)
- Tmem175 (transmembrane protein 175)
